microRNA set: Plekho2
Species: Mus musculus
Database: miEAA, miRTarBase mature

microRNAs (1):
mmu-miR-541-5p
